Organism: Homo sapiens
Source: miEAA, miRTarBase mature

microRNAs (29):
hsa-miR-186-5p, hsa-miR-193b-3p, hsa-miR-219a-1-3p, hsa-miR-219a-2-3p, hsa-miR-30a-5p, hsa-miR-30b-5p, hsa-miR-30c-5p, hsa-miR-30d-5p, hsa-miR-30e-5p, hsa-miR-3123, hsa-miR-4259, hsa-miR-4303, hsa-miR-4425, hsa-miR-4452, hsa-miR-450b-3p, hsa-miR-452-5p, hsa-miR-4676-3p, hsa-miR-4682, hsa-miR-4699-3p, hsa-miR-4713-3p, hsa-miR-5089-5p, hsa-miR-571, hsa-miR-615-3p, hsa-miR-638, hsa-miR-6513-5p,
hsa-miR-6728-5p, hsa-miR-7-5p, hsa-miR-769-3p, hsa-miR-892c-3p

microRNA set: TMED2
